Organism: Homo sapiens
Source: Harmonizome dataset HMDB Metabolites of Enzymes
Set type: metabolite
Association: protein-metabolite associations by manual literature curation
Measurement: association by literature curation

Genes (34):
APOA1, APOA4, APOA5, APOB, APOC3, APOE, CD36, CEL, CES1, CETP, CPT1A, CPT1B, CPT2, DGAT1, DGAT2, LIPA, LIPC, LIPE, LIPF, LIPG, LPL, MGLL, MOGAT1, MOGAT2, MOGAT3,
MTTP, P4HB, PLB1, PNLIP, PNLIPRP1, PNLIPRP2, PNPLA3, PNPLA4, SLC27A1

Gene set: TG(18:4(6Z,9Z,12Z,15Z)/22:5(7Z,10Z,13Z,16Z,19Z)/o-18:0)
Link: http://www.hmdb.ca/metabolites/HMDB55524
